androgen receptor signaling pathway
Homo sapiens, Harmonizome dataset GO Biological Process Annotations 2025

Any series of molecular signals generated as a consequence of an androgen binding to its receptor. (Gene Ontology, GO_0030521)

Link: http://amigo.geneontology.org/amigo/term/GO:0030521
Set type: biological process
Association: gene-biological process associations from curated gene annotations
Measurement: association by literature curation

Genes (19):
- ZDHHC7 (zDHHC palmitoyltransferase 7)
- NKX3-1 (NK3 homeobox 1)
- DAXX (death domain associated protein)
- PLPP1 (phospholipid phosphatase 1)
- KDM4C (lysine demethylase 4C)
- PMEPA1 (prostate transmembrane protein, androgen induced 1)
- CST11 (cystatin 11)
- MAPK1 (mitogen-activated protein kinase 1)
- ZMIZ1 (zinc finger MIZ-type containing 1)
- SCGB2A1 (secretoglobin family 2A member 1)
- RHOXF1 (Rhox homeobox family member 1)
- KDM3A (lysine demethylase 3A)
- AREG (amphiregulin)
- RNF14 (ring finger protein 14)
- TMF1 (TATA element modulatory factor 1)
- DDX17 (DEAD-box helicase 17)
- DDX5 (DEAD-box helicase 5)
- PARK7 (Parkinsonism associated deglycase)
- SCGB2A2 (secretoglobin family 2A member 2)
